negative regulation of cell motility
Rattus norvegicus, Gene Ontology annotations

Any process that stops, prevents, or reduces the frequency, rate or extent of cell motility.

Identifier: GO:2000146
Synonyms: negative regulation of cell locomotion; negative regulation of movement of a cell
Parent terms: is a negative regulation of locomotion; is a negative regulation of cellular process; is a regulation of cell motility
Regulates: negatively regulates cell motility
Child terms with annotated genes: negative regulation of cell migration (394); negative regulation of cilium-dependent cell motility (5)
Aspect: biological process
Further genes annotated only to more specific terms: 397
Evidence codes: IBA biological aspect of ancestor; IEA electronic annotation; IMP mutant phenotype; ISO sequence orthology; ISS sequence or structural similarity

Genes annotated directly (9):
- Ap1ar (adaptor-related protein complex 1 associated regulatory protein): acts upstream of or within, ISO | involved in, IEA
- Ccdc125 (coiled-coil domain containing 125): involved in, IBA; IEA; ISO
- Cfl1 (cofilin 1): involved in, IMP PMID:24093776
- Ctnna1 (catenin alpha 1): acts upstream of or within, ISO
- Fbln1 (fibulin 1): involved in, IEA; ISO
- Nherf1 (NHERF family PDZ scaffold protein 1): involved in, ISS; ISO
- Spint2 (serine peptidase inhibitor, Kunitz type, 2): acts upstream of or within, ISO
- Tacstd2 (tumor-associated calcium signal transducer 2): involved in, ISS; ISO
- Was (WASP actin nucleation promoting factor): involved in, IEA; ISO

Genes annotated directly: involved in, ISO (4):
Gata3 Frmd5 Pin1 Crk
